HOXC10 (Homo sapiens): relations recorded in MSigDB transcription factor motif sets

HOXC10 has its expression controlled by ATF1; ATF2; ATF3; ATF4; CDX2; CEBPB; CREB1; E2F1; E2F4; E4F1; EBF2; ELF1; ESRRA; FOXF2; FOXO4; GATA1; GTF2A1; GTF2A2; GTF3A; HNF1A; IRF7; ITGAL; JUN; LEF1; MAZ.
HOXC10 has its expression controlled by NR6A1; PAX2; PAX3; POU2F1; RB1; SF1; SOX9; SPZ1; STAT5A; STAT6; TFAP2A; TFAP2C; TFDP1; TFDP2; VSX1; YY1; ZEB1; ZHX2.